Disease: dermoid cyst of ovary
Species: Mus musculus
Database: Rat Genome Database disease ontology annotations
Description: A dermoid cyst that is located in the ovary.
Identifier: DOID:5117
Synonyms: dermoid cyst; ovarian dermoid cyst; ovarian teratoma
Parent terms: is a ovarian benign neoplasm; is a dermoid cyst
Evidence codes: IAGP association of genotype and phenotype; ISO sequence orthology

Genes annotated directly (2):
- Foxo3 (forkhead box O3): IAGP from MouseDO
- Nsd1 (nuclear receptor-binding SET-domain protein 1): ISO from ClinVar PMID:25741868
